Organism: Homo sapiens
Source: Harmonizome dataset TISSUES Curated Tissue Protein Expression Evidence Scores
Set type: tissue
Association: protein-tissue associations by integrating evidence from manual literature curation
Measurement: association by literature curation

Genes (19):
- ATP6V1E1 (ATPase H+ transporting V1 subunit E1)
- C1orf35 (chromosome 1 open reading frame 35)
- EIF4E (eukaryotic translation initiation factor 4E)
- ACP5 (acid phosphatase 5, tartrate resistant)
- IL6ST (interleukin 6 cytokine family signal transducer)
- LIN9 (lin-9 DREAM MuvB core complex component)
- ATP6V1C1 (ATPase H+ transporting V1 subunit C1)
- GAB2 (GRB2 associated binding protein 2)
- ITGB3 (integrin subunit beta 3)
- CTSK (cathepsin K)
- DCAF8 (DDB1 and CUL4 associated factor 8)
- TCIRG1 (T cell immune regulator 1, ATPase H+ transporting V0 subunit a3)
- NSD2 (nuclear receptor binding SET domain protein 2)
- IFNAR2 (interferon alpha and beta receptor subunit 2)
- IL36B (interleukin 36 beta)
- IFNAR1 (interferon alpha and beta receptor subunit 1)
- NUP153 (nucleoporin 153)
- CXCL11 (C-X-C motif chemokine ligand 11)
- ATP6V0D1 (ATPase H+ transporting V0 subunit d1)

Gene list: myeloma cell
A primary tumor cell of the bone marrow. (BRENDA Tissue and Enzyme Source Ontology, BTO_0000898)
